Organism: Mus musculus
Source: Alliance of Genome Resources curated wild-type expression
Aspect: anatomical structure

Genes expressed here (11):
- Kdm5b (lysine demethylase 5B): (TS21, RNA in situ) PMID:14516692
- Ptch1 (patched 1): (TS23, RNA in situ) PMID:21267068
- Irs2 (insulin receptor substrate 2): (TS23, RNA in situ) PMID:21267068
- Foxp2 (forkhead box P2): (TS23, RNA in situ) PMID:21267068
- Gsta4 (glutathione S-transferase, alpha 4): (TS23, RNA in situ) PMID:21267068
- Hes1 (hes family bHLH transcription factor 1): (TS23, RNA in situ) PMID:21267068
- Inhba (inhibin beta-A): (TS23, RNA in situ) PMID:21267068
- Arf4 (ARF GTPase 4): (TS23, RNA in situ) PMID:21267068
- Tsnax (translin-associated factor X): (TS23, RNA in situ) PMID:21267068
- Pou6f1 (POU domain, class 6, transcription factor 1): (TS23, RNA in situ) PMID:21267068
- Thsd4 (thrombospondin, type I, domain containing 4): (TS23, RNA in situ) PMID:21267068

Further genes annotated to more specific terms (191):
Pfkp, Bnip3, Foxc1, Scd3, Loxl3, Tns3, P3h1, Tox, Eva1b, Pabir2, Pcolce2, Gale, Col9a1, Mtcl1, Mrpl17, Gpr85, Matn3, Fibin, Aqp1, Fn1, Cnmd, Pthlh, A630012P03Rik, Hoxb8, Ndnf,
Nell2, Kdelr2, Col6a6, Col10a1, Epyc, Igsf10, Runx3, Foxf2, Mef2c, Stc1, Scrg1, Gli3, Tpm1, Sox9, Supt16, Foxf1, Gabarapl1, Chrd, Slc2a1, Fap, Gata6, Ism1, Fhod3, Col1a1, Cep152,
Col6a3, Egfr, Sorbs2, Cmtm5, Pax1, Fry, Plod2, Rflna, Runx1, Unc13c, Pdpn, Vill, Lef1, Abtb2, Fkbp9, Smoc1, Ext1, Daam2, Sned1, Phlda1, Cspg4, Dpt, Tgif2, Ptpn14, Htr3a,
Pax9, Foxd1, Stxbp6, Crabp2, Serpina3n, Lasp1, Flrt3, Ier5l, Gdf10, Tgfbi, Serpina3k, Itgb8, Mir140, Hoxd8, Col8a1, Plod1, C1qtnf1, Foxp4, Fdps, Podn, Bmpr1b, Pamr1, Fbln7, Rgmb, Rarg,
Slc27a1, Slc35e3, Sox8, Thbd, Grin3a, Slc5a5, Rcn2, Eme1, Col9a2, Ltv1, Ncmap, Tgfb3, Thbs1, Zbtb35, Lrrtm1, Prlr, Jdp2, Creb5, Fzd4, Csrp1, Fat1, P3h2, Ihh, Cacna2d2, Nefl,
Flnb, Itgbl1, Hmga2, Zfhx3, Hmg20a, Fosl2, Pfkl, Ptgfrn, Rspo2, Clec3a, Prss23, Papss2, Foxc2, Slc39a14, Edar, Slc22a4, Bmp6, Hoxb6, Chad, Ivns1abp, Lpar4, Scn5a, Gfra1, Pdgfa, Adamts15,
Nsg2, Pou3f3, Gna14, Lmnb1, Ntm, Tnc, Col2a1, Agt, Asb4, Foxl1, Dhrs3, Serpina3m, Trpv4, Tram2, Ca3, Mir770, Uqcrh, Stat3, Phyhip, Tmtc2, Trps1, Mn1, Fmod, Zc3h7a, Fgfr2,
Sema6a, Pdlim5, Sorbs1, Anxa8, Glcci1, Btbd3, Col27a1, Litaf, Rab11fip4, Ntn1, Ezr, Fabp5, Ccn2, Srpx, BC006965, Fgfr3

Structure: tail skeleton
Identifier: EMAPA:18042
Parent terms: part of tail; part of skeleton
Child terms with annotated genes: axial skeleton tail region (194)
